Relations of Homo sapiens NXF1 in MSigDB transcription factor motif sets, through Pathway Commons

NXF1 has its expression controlled by EN1; HOXA4; ITGAL; LEF1; MEIS1; MSX1; NF1; TLX2.